iron ion import across cell outer membrane
Saccharomyces cerevisiae S288C, Gene Ontology annotations

The directed movement of iron ions from outside of a cell, across the cell outer membrane and into the periplasmic space.

Identifier: GO:0098706
Synonyms: ferric ion import into cell; ferric iron import into cell
Parent terms: is a iron ion transmembrane transport
Aspect: biological process
Evidence codes: IDA direct assay

Genes annotated directly (2):
- FET3 (ferroxidase FET3): involved in, IDA PMID:16700543
- FTR1 (high-affinity iron permease FTR1): involved in, IDA PMID:16700543

Complexes and other annotated entities (1):
- FET3-FTR1 high affinity iron permease complex: involved in, IDA PMID:16700543
